positive regulation of establishment or maintenance of bipolar cell polarity regulating cell shape
Candida albicans SC5314, Gene Ontology annotations

Any process that activates or increases the frequency, rate or extent of establishment or maintenance of bipolar cell polarity regulating cell shape.

Identifier: GO:2000247
Parent terms: is a regulation of establishment or maintenance of bipolar cell polarity regulating cell shape; is a positive regulation of establishment or maintenance of cell polarity regulating cell shape
Regulates: positively regulates establishment or maintenance of bipolar cell polarity regulating cell shape
Child terms with annotated genes: positive regulation of establishment of bipolar cell polarity regulating cell shape (1)
Aspect: biological process
Evidence codes: IEA electronic annotation

Genes annotated directly (3):
- CBK1 (serine/threonine protein kinase): acts upstream of or within, IEA
- CKA1 (casein kinase 2 catalytic subunit): acts upstream of or within, IEA
- CST20 (mitogen-activated protein kinase kinase kinase kinase): acts upstream of or within, IEA

Further genes annotated to more specific terms (1):
SOG2
